Organism: Homo sapiens
Source: Rat Genome Database disease ontology annotations
Evidence codes: EXP inferred from experiment; IAGP association of genotype and phenotype

Genes annotated directly (1):
- PRCD (photoreceptor disc component): EXP from CTD; IAGP from OMIM

Disease: retinitis pigmentosa 36
A retinitis pigmentosa that has material basis in mutation in the PRCD gene on chromosome 17q25.
Identifier: DOID:0110405
Synonyms: PRCD-RELATED DISORDERS; RP36
Parent terms: is a retinitis pigmentosa
